GO term: ribonucleoprotein granule
Species: Drosophila melanogaster
Database: Gene Ontology annotations
Description: A non-membranous macromolecular complex containing proteins and translationally silenced mRNAs. RNA granules contain proteins that control the localization, stability, and translation of their RNA cargo. Different types of RNA granules (RGs) exist, depending on the cell type and cellular conditions.
Identifier: GO:0035770
Synonyms: mRNP granule; RNP granule
Parent terms: is a intracellular membraneless organelle; is a supramolecular complex
Child terms with annotated genes: cytoplasmic ribonucleoprotein granule (150); nuclear ribonucleoprotein granule (106); GW body (2)
Aspect: cellular component
Evidence codes: IBA biological aspect of ancestor; IDA direct assay

Genes annotated directly (2):
- Atx2 (Ataxin-2): located in, IDA PMID:29772202
- Syp (Syncrip): located in, IDA PMID:23213441

Genes annotated directly: is active in, IBA (4):
- CG13850 (uncharacterized protein)
- CG31643 (uncharacterized protein)
- CG4619 (uncharacterized protein)
- CG2124 (uncharacterized protein)

Further genes annotated to more specific terms (238):
4E-T, abs, AGO1, AGO2, AGO3, Arglu1, armi, aub, B52, bel, BicC, BoYb, bru1, btz, Capr, Cdc5, CG10909, CG11263, CG11839, CG14230, CG15262, CG15930, CG17266, CG17768, CG18428,
CG31211, CG34125, CG34159, CG3927, CG4021, CG42360, CG4452, CG4612, CG6576, CG6700, CG6701, CG7841, CG9344, Clamp, coil, crm, crn, cup, Dbp80, Dcp-1, DCP1, DCP2, Dcps, Dcr-2, Dis3l2,
Edc3, eIF4A, eIF4E1, elav, exu, Fib, FLASH, Fmr1, fne, FRG1, fs(1)Yb, Ge-1, Gem2, Gem3, Gem4b, Gem4c, Glos, gnu, gw, heca, Hecw, Hel25E, Helz, HnRNP-K, Hrb27C,
Hrb87F, jub, Kots, krimp, La, lark, larp, Larp4B, lig, lin-28, lncRNA:flam, lncRNA:Hsromega, lncRNA:mimi, lok, lost, LS2, LSm1, Lsm10, Lsm11, LSm3, maca, mael, mam, me31B, mei-P26,
Mkrn1, mod, Mov10, msk, Mt2, mute, mxc, mxt, Myc, nanos, Nbr, ncm, net, NiPp1, Not1, Not3, Ns3, nsr, orb, otu, pAbp, PAN2, PAN3, papi, Parp1,
Patr-1, pcm, pgc, piwi, Pop2, Pos, Prp18, Prp40, Prp5, Prp6, pum, qin, qkr58E-3, Rbfox1, Rbp1, Rbp1-like, Rbp9, Rcd-1, Rcd-1r, Regnase-1, Rga, rig, rin, roq, Rsf1,
rump, SC35, scaRNA:MeU1b-A234, scaRNA:MeU2-48, scaRNA:MeU2-C28, scaRNA:MeU2-C41, scaRNA:MeU2-G25, scaRNA:MeU4-A65, scaRNA:MeU5-C46, scaRNA:MeU5-G38, scaRNA:MeU5-U42, scaRNA:PsiU1-6, scaRNA:PsiU2-35.45, scaRNA:PsiU2-38.40.42, scaRNA:PsiU2-55, scaRNA:PsiU5-44, scaRNA:PsiU6-40, Sec16, SF2, Sf3a1, Sf3b1, shu, Slu7, SmB, smg,
Smn, Smu1, snRNA:U1:21D, snRNA:U1:82Eb, snRNA:U1:95Ca, snRNA:U1:95Cb, snRNA:U1:95Cc, snRNA:U2:14B, snRNA:U2:34ABa, snRNA:U2:34ABb, snRNA:U2:34ABc, snRNA:U2:38ABa, snRNA:U2:38ABb, snRNA:U4:25F, snRNA:U4:38AB, snRNA:U4:39B, snRNA:U5:14B, snRNA:U5:23D, snRNA:U5:34A, snRNA:U5:35D, snRNA:U5:38ABa, snRNA:U5:38ABb, snRNA:U5:63BC, snRNA:U6:96Aa, snRNA:U6:96Ab,
snRNA:U6:96Ac, snRNA:U7, snRNP-U1-70K, SNRPG, Snup, SoYb, Spf30, spn-E, Spt6, sqd, squ, srl, Srp54k, stau, su(w[a]), sug, Sym, Taf11, tapas, Tdrd3, tej, TER94, Tgs1, thoc7, tra,
tral, tud, U2af50, Upf1, vas, vls, vret, WDR79, wge, x16, yps, ZAP3, Zpr1
